# THRB (human)

Organism: Homo sapiens
Source: Enrichr library TRANSFAC and JASPAR PWMs
Set type: genes with a predicted binding motif of a transcription factor near the promoter
Resource: http://jaspar.genereg.net/html/DOWNLOAD/

Genes (2034):
ABLIM2, GDPGP1, FRAS1, CD83, AKAP8L, FOXRED1, ARHGAP5, CRTAC1, LDB1, RASL11A, NKTR, TANK, CCDC120, PIK3AP1, SLC10A3, ARSD, OBP2A, SLC35G1, FEZ1, SLC12A9, PSD, LOC402160, ATRAID, TIMM17A, CHRAC1,
EEF1E1, SPMIP4, EPS8L3, PTBP3, LIPH, EPB41L5, SCN4B, OR10Q1, RET, AHSA2P, NOVA1, SLC66A1, YIF1B, LYPD2, MAP4K3, TECPR2, GNAL, WDR74, PACSIN1, PEMT, GDI2, UBE3B, UCKL1, ABL2, SLC24A2,
CTSB, CDC37, TEF, AGAP7P, ANKLE2, DENND10, PAK6, JUNB, MSRB1, SMIM19, STK32B, SLC25A43, MFN1, CTDNEP1, FNBP1L, NKAIN2, RNF14, LACTB2, HAUS8, GPC2, HOXD1, DNAAF2, TOP3B, DOHH, DBNDD2,
ACD, ARRDC1, FRMD8, CDT1, PPP2R5D, MPL, CLIC5, TMEM94, GRID1, FAM110A, ZNF771, NCOA7, FKBP2, EXOSC8, LCT, TCF7, ANKMY1, PCOLCE2, CRACDL, ARMH4, NMT1, SLC9A5, CLCF1, NR5A1, PROSER1,
EPHA1, SDR39U1, PDHA1, ZUP1, CCDC112, TONSL, HEBP2, C21orf58, MYADM, LRP5L, EGR2, KAT5, SPTLC2, ZNF785, STX17, BAG5, CAMSAP2, SUV39H2, PDHB, GAL3ST3, ILDR1, SMAD3, FAM221B, RPL26L1, GPR161,
OXER1, GARRE1, SLC25A19, TCF7L1, P4HA2, SLC15A4, MSI1, OSBPL2, IGSF3, SERHL2, ADA, PPM1D, WASL, RAB8A, PDE11A, NLRP3, COL4A1, EEF2KMT, GRIA4, ABRA, C9orf153, PPM1M, GBP6, DRD2, PYGB,
SH3KBP1, GNB5, USP20, CYP11B1, CHCHD7, PDCD2, TMPRSS2, RAB28, CDYL2, SEC16A, CLEC16A, KREMEN2, TIMM10B, NRM, NAMPT, DUX4L8, ZNF114, GPR162, ZMAT1, FZR1, KCNC4, NMNAT2, PLK3, MCEE, G2E3,
SEMA4D, ATG4D, RASD2, ASB6, DERL1, SLC60A2, ZNF18, KLF16, PRAMEF13, MAMSTR, COA6, CLCN2, KLF12, DYSF, TUT7, FANCG, NDUFV1, NOP58, COX8A, SRRM1, VPS8, ABHD17C, SLC25A25, SRC, SH3BP5,
TRAF4, BMPR1A, ACAP3, MANBA, ERICH1, DOCK3, PLPPR1, ZNF844, GOLGA7B, CDK13, AP1S3, CYSTM1, SMIM24, C19orf48P, SNX3, STIM2, RRM2B, COX16, PLOD2, SLC39A14, ACAN, LPP, EBF4, MSI2, PURG,
LONRF3, C9orf163, ADM2, HERC5, KCNK10, CRK, SOX21, EFHD1, ALKAL2, CHTOP, ATP1B1, TBCD, PHC3, TEKT4, IBTK, NDUFA10, HINFP, RPL31, ATXN7L3B, COPS4, EIF2AK4, CACNA1D, CRIP1, PUF60, DOK7,
SNX29, AK7, PLEKHB1, PTK7, LITAF, SPAST, ETFA, ASCL1, GATM, ABHD8, ZIC3, CD59, COX7B, MMEL1, PHPT1, RIMS2, TXNRD1, DMAC2, EXOSC7, NAA80, C19orf73, UBTD2, SLC6A3, SMC4, NEURL1B,
PHF6, KLHL29, HNRNPA0, YBX2, RIMKLA, LRIG1, EGR1, GRB10, DENND3, ATP6V0E2, PTEN, PLEKHA4, PLVAP, AGO3, SLC1A5, MBOAT2, UTP14A, CRYL1, RING1, PDC, MRPS17, RYR2, ZNF619, POLK, ALDH16A1,
SEC22C, PKM, USP53, NOP2, ZNF707, ARL6IP1, PARD3, PTK2, CBS, KRTAP5-4, KLK5, ULBP2, CCDC9, SLC38A2, NLRP9, CBARP, RNF44, NRG1, HIPK2, WDR45B, YWHAH, TMEM97, RASSF4, TYSND1, MCU,
RPRML, GFUS, IGF2BP1, KHDRBS2, COA4, SLC4A4, ICA1L, SLC35G6, DDX56, CNNM3, APOC4, RTL8C, STK39, TMX2, PIK3R5, UHRF1, HOMER2, ISOC1, FAM89A, PAX6, KLF13, ITPR3, DUX4L2, COL11A2, KIAA1549,
ZBTB16, PRMT7, RTN4IP1, RBPJ, APBB3, TFR2, SIN3B, MRPL18, TSPEAR, APOOL, LAMP3, MPZL1, FAN1, GPBAR1, GJB6, FOXC2, VAV3, TRAPPC2L, FGF8, AGMAT, PLEKHN1, POLR2A, DUSP2, MUC1, GPS2,
SPATA32, MARCHF7, CSF3, TYMP, HPF1, SAP130, MFSD8, PIGG, PTP4A3, TAOK2, PORCN, ABHD11, ZNF77, ZNF461, CARD9, SRCIN1, PPP6R2, TCP11L1, CELF3, DCUN1D3, TUBB6, ATG16L2, GRAPL, SUSD4, CPLX1,
TYROBP, ACTL6B, FOS, HECTD2, PCIF1, TRAF3IP2, H3-5, KLRD1, PTPRO, SMPD3, CEP135, ANGPTL4, ABRAXAS1, CBX8, RASA1, STIM1, MED30, GRIN3A, BIN1, ZFYVE28, ZNF557, FLAD1, CMTM7, ATP5F1B, NCS1,
UBE3A, PDLIM3, SAR1A, AFG3L2, FOXF1, ZNF774, HAUS4, USP27X, LNX2, ATF6, CSKMT, NHERF2, DUSP6, RNASE1, PLCD3, CCDC3, PGM2, IFT22, CYB5R3, ADAM12, SYTL3, DOK1, MTFMT, ALG5, CYP2S1,
DUSP8, MYH6, HAX1, SEC13, PRELID3A, COQ7, DAAM2, ZNF555, HEYL, ANKRD52, TROAP, AGFG2, NDUFB11, CFL1, VPS28, ALDH1B1, COG8, SNRPE, TCAF2, ZAP70, ZNF524, PKP3, RIBC1, MMP17, ZNF98,
ZNF274, ZNF397, ING1, TSEN34, PPAT, RPS2, CLEC18B, DUSP7, ESPL1, PEDS1-UBE2V1, C22orf23, MEF2B, SPICE1, PPP4R3B, ARID5A, GTF2IRD2B, FAM153CP, SLC35E2B, PGGHG, WASHC4, PRKCH, RPL21, MAP2K4, MAFG, MAD1L1,
GFPT2, ZNF407, LDHB, CALB1, MELK, MYLIP, FSD1, TNFRSF25, UBAP2, TTC31, WDR26, SPDYE3, FAM163A, TMEM200B, CACNA1H, ZNF786, TARBP2, RNF19A, MOAP1, CDH23, FADS2, HVCN1, GAPDH, TNFRSF19, NELFB,
TRMT13, LEO1, FBP2, ASMTL, SGCE, EBF1, OR7D2, RUBCN, ATXN7L3, CD82, NEDD4, FANCB, RABEPK, MEN1, RAB11FIP4, MAN2A2, CRIPTO, ZNF7, WIPF2, NMRK2, PRODH2, TJP1, TAC3, ZNF687, TSHR,
DUX4L3, RORB, SEC61A2, HMOX1, NARS1, UBE2O, PNKP, PIK3R2, TMEM9B, ASCC1, RPL17, JOSD2, TIGAR, NUDT22, HDAC9, PDIA3, KIFC1, SIRT3, COX19, ACAA2, OAZ3, DGKQ, HMGB2, CAMK2N2, RELL2,
RAB13, IFNLR1, KNOP1, CPM, TRIM8, KDM2A, WDR13, SMARCA2, EP400, SRSF5, MYLK2, ERVFRD-1, SAMD8, MOB3A, ZNF48, RMND5B, HEXIM1, LRRC8A, TMEM92, EXOC4, MRPL4, SF3B2, CCDC24, RAB43, SPRED3,
PUSL1, TPD52, ZMYM5, KLRG2, METTL26, MKRN1, BID, DGKZ, TRIM41, CXCL2, CHI3L2, VEZF1, MLLT10, CASP9, DCPS, ANXA7, ZNF497, POLA2, CHST12, AGK, STMP1, PCDH12, SLK, KCNK17, ZNF165,
RAB3GAP1, SEPTIN1, MMD, SHPRH, PSG8, PRKAA1, WDR1, AMPD2, MUS81, EFNB2, APOA4, CYB5D2, FABP5, ERAS, ZNF253, CCDC71L, TMEM186, NRP1, AP3M1, BCL2L10, EXOC6, MPPED1, MITD1, SLC45A3, ANGEL2,
GAPVD1, STAMBPL1, GGACT, LONP1, FBLIM1, PRKCE, ADAMTSL4, ATP5MC1, RAC3, CHRNA4, TMEM91, ZNF629, HCFC1, LOC147646, PTPMT1, LRRC3B, KCNQ1, SLC12A2, LTBP3, ATG7, CDK17, ITPK1, KCNC3, SLC16A13, CSRNP2,
UBE2NL, TRIP13, C3orf70, NR1H3, TRIB3, PROK2, GSR, RB1CC1, KCNH2, PSMC3, HOOK3, RARA, IL4I1, SKA2, TGFA, RWDD1, ABHD17B, DCAF17, PSD3, RINL, HUWE1, NAT16, BMAL2, EML4, MYPOP,
MIA3, SKAP1, VAV2, ZNF580, ESRP1, DECR2, PIGV, LCN10, DRC10, RAPGEFL1, MFGE8, TRADD, PRUNE2, SH2D3A, ACE, RDX, NRBP2, UPP1, MICALL1, PDE9A, LDOC1, ARIH2OS, EEF1B2, DHFR, SEPTIN5,
CHODL, MAFF, TMEM135, GSDMD, WIPI1, SGCA, CACNG8, CNOT1, COX10, THAP1, TEDC1, MYD88, RPS6KA5, KLK7, PGM3, POLR1D, MAFA, WNT6, CILP2, DIP2C, DUX4L6, BET1L, EPN3, DPYSL2, CDKN2A,
IGSF9, UCK1, CACNB2, POLE3, LPCAT3, KSR2, CEACAM7, ANKEF1, CDC42, RAD17, EGFL7, HDAC8, ACTN1, UNC13B, EIF3A, TRIM67, ERCC1, DUSP15, PLCD1, TPMT, CACFD1, CLIP3, CITED2, ADAMTS16, ISG15,
COL6A2, RNF34, GINS4, LYRM1, PRDX3, XIAP, PGLS, PLCB3, RNH1, PLPPR3, BCAR1, DNAJC14, MYBPC2, PIERCE1, VDR, FUNDC2, PDE2A, AHDC1, DSEL, ADAMTS9, FUT6, CLSPN, LATS1, C12orf76, GTF3C4,
HNRNPL, DOCK8, MACIR, RGS2, RAB34, MPHOSPH10, NR2F2, KRABD3, CBLN2, KDM8, EOLA2, XPO5, KCTD11, ROPN1L, TAF12, TTLL9, EEPD1, VN1R1, TRPM4, NPPB, PPARG, SCTR, LRRC57, DNAH11, TMEM177,
GPN3, RYK, NEMP2, PANK1, ZNF32, PGP, ERO1A, CABP5, NHSL3, LRRC42, DTX2, RPS20, TNFRSF18, PRDM16, MYOM2, DDX55, SNRPB, CRY2, MFSD2A, HYAL3, ANLN, PPP3CA, SERTAD2, SRP68, BAG4,
FAM220A, ITGAX, RASSF1, RPS13, LGALS7, NOA1, ALYREF, TPD52L3, PPDPF, TAB1, CERS5, KIDINS220, TST, CERS4, NEU3, RPL7, SMC1A, ZNF3, WNT9B, AKR7A2, PARP1, ABO, ABCD1, ABI2, FUT4,
RASGRF1, RUVBL1, RELL1, APIP, LRFN3, RTRAF, RPS4Y1, CCDC74A, CDK9, SMARCD3, RGPD8, OTUB1, AMHR2, SH2D3C, ATP5PF, ZFR2, NELFCD, D2HGDH, GHR, LRRC19, MORC3, FBXW7, DAG1, RHEB, ANO5,
ALOX12, INCENP, TP53I3, LIX1L, ZMIZ2, INSR, MROH1, NDEL1, ANAPC11, ZNF354A, ULK2, SPOUT1, CORT, RPS5, CPT1C, PMM2, DSN1, UFSP1, MZT2B, BAZ2A, DDX27, NFATC1, FERMT3, ZNF592, RAB40B,
SEC14L5, ESYT2, HMOX2, ZNF256, GJA3, MGAT4C, MKLN1, LPCAT4, NXPH4, ITPR2, TPCN1, MX2, SLC35D3, CLIC4, TESPA1, FAM3B, ZNF408, DUX4, IFT46, ACTR1A, PSG6, SPSB1, TATDN3, TUB, TMEM101,
GNPDA1, RND2, ARHGEF11, MCUR1, MZF1, RBMXL1, LHFPL7, FAM86B1, KIAA1328, FAM120B, KIAA0319, ZFP41, AJAP1, HAAO, ZNF596, ZNF548, ADAT1, SLC39A8, SAP25, HPN, BACH1, UBE4B, TMEM62, SLC9A1, RPS25,
ERAL1, RECQL, TRIML2, COQ10B, TLE1, ZNF324B, BHMT2, PRAMEF1, PLSCR4, LTO1, ATP11B, RHBDF2, IL19, DIS3, LOC391322, SRD5A3, ELAVL2, SLC6A8, STIL, IDH3B, ACSM5, ADK, USP4, ZNF440, LRBA,
RHBDD2, LRAT, RBM12, TRAPPC12, SLC25A39, ARAP3, TMEM121B, OSGIN2, WSB1, UBE2G2, ARF5, COMP, GMPPA, ACSS1, APEH, PRAMEF18, MKS1, PLCB2, DGKE, CCDC154, ZBTB48, MXD4, GDF11, ASXL2, LPIN2,
ENTREP3, SMPD2, IRGC, MTRFR, LPXN, FLACC1, GCNT1, EIF2AK1, CEP20, NUDT16L1, ARHGDIA, CDS1, ZNF623, BEX3, CPLX2, CYB561A3, SAAL1, C6orf52, APC2, ARL1, GET1, MT1X, E4F1, SPAG1, PSMD1,
SEPTIN9, HOOK2, B4GALT2, GPRIN1, AHNAK, CATSPERD, DLC1, ECD, STX3, ANKAR, TRPV4, LARGE1, ECE2, YWHAE, IFNG, EID3, LCORL, BBS12, GCH1, RAPGEF4, RRAS, PDP2, CYB561, EMX1, TADA2A,
CCDC152, NACA, RASSF3, SCIN, SYT2, ZBTB21, KCTD1, ADSS1, DNMT3B, ADRA2A, FAM222B, OSCAR, RP2, BMP1, FBLN1, FBXL17, KCNIP4, FOXI1, EXOC6B, DDT, WBP2, ADD3, SMARCA1, AQP12B, RAB26,
SNX31, ONECUT2, FHL1, HEG1, PMAIP1, MIDN, ADAMTSL2, TBC1D16, IL13RA1, RPS4X, CCN4, NDUFAF1, GALM, FASTKD2, KRTAP10-6, CCT6A, HES1, SPIB, ANKRD13C, MTUS1, LOXL3, RCAN3, IPO13, ATP6V0D1, TTYH3,
TP73, PIP5K1C, MYO1D, TSFM, TMEM120B, TM6SF1, PRRC2C, GCSH, DNMT3A, TSSK4, ENDOV, KCND3, ACBD4, GPR153, TUBGCP2, TOR2A, MMP14, RPL17-C18orf32, VAT1, GRHL1, BACE1, DISP3, ZNF572, ORAI2, TJP2,
GPR26, FMNL3, RAB21, CT47A6, COA8, HELZ2, CCNK, HIC2, KLF10, NEO1, USP42, CTDSPL2, CYP3A7, TGFBR1, OCEL1, ADAP2, RD3, CCNE2, MAP3K8, STEAP3, MATR3, ZNF75A, SURF4, ZHX3, CACHD1,
BBS9, ABCC4, HDAC3, MYOCD, ZFAND5, INTS10, MESD, OPCML, INO80D, IL5RA, RTF1, CARINH, RDM1, RAB14, NR6A1, SIRT1, DBI, TMEM183A, OSGEP, PPM1G, LRRC24, CDIN1, CNTN1, GABRB3, FANCD2OS,
ZCCHC14, CLTCL1, MMP23B, GDF5, F12, FABP2, TCF19, TMEM132E, ADAD1, NUP62, GRAMD1A, TMC6, SALL4, ZSCAN32, TRAF3, ZBTB45, XRCC6, PRKG1, KNTC1, MIGA2, NPAS4, ICOSLG, FZD7, WASHC2C, CBX5,
PCBD2, SINHCAF, HPCAL1, CT47A2, FN1, FAAP20, BICD2, PDLIM2, SEC22B, C18orf63, DZANK1, SMG6, IGF2BP2, CAMK2G, COPS7A, RPS24, PLXNB1, SESN3, ZNF513, KLK8, OSMR, HES3, GNA12, TSC22D1, NTRK3,
SERINC5, PRAMEF19, FAM86C1P, POP7, RTBDN, RGS20, NDUFA3, AMIGO2, VSIG2, ITGAV, NFAM1, TERF2, URB1, LDLRAD4, SMARCB1, NIPA2, RFX1, PER3, OR3A2, HTT, TTLL4, NAA40, FLII, TMEM116, ARHGEF4,
DBN1, FKBP11, POLR1E, CT47A4, EPB41L4B, KCNJ14, RYR1, RASA4, DEPDC5, PLCB1, APOLD1, NME3, COX7C, FOXRED2, PADI1, ZBTB4, YTHDC1, CCDC27, EMILIN3, FGFR1, GJB2, ADPRS, SNRNP40, INPP5A, MSRB2,
PPP2R2A, ATXN1, ANK1, PODN, PPM1B, PCP4L1, ISCA2, SNX22, CST3, CAND2, BATF3, PTPN3, GPR132, DNHD1, FLYWCH1, DEF8, ATP13A1, SYNCRIP, UBIAD1, NPRL3, EIF5A, QTGAL, TFB1M, PPP4R3A, CT47A1,
TMEM209, VPS13A, ANP32E, PRKCI, ECT2, PSME4, ZNF449, VGLL2, MEIOB, PSG5, ABHD12, CFAP119, SRSF12, BAIAP2L1, NUP214, DNAJC28, ENC1, TMTC4, LRRC8B, TMEM163, SLC35D2, PATZ1, SMC3, NAAA, ITFG2,
AP2M1, TRIM13, SEL1L3, ARHGEF40, ITGA7, COMT, B4GALT7, CCDC74B, CLBA1, CST2, GLYCTK, BGLAP, C5orf47, ZC3H12C, ILF3, CREBRF, TRIM33, MARCHF5, STMN1, VPS33A, PAICS, ZNF264, TLE6, GOT2, CRABP1,
AMMECR1, HMGCS1, PPP1R9A, DUX4L5, PSG4, SLC27A1, DLL4, TPD52L1, LOC402778, CCAR1, MT1E, DGKI, RPP21, POLR2E, DHPS, MED14, PGF, TMEM87B, ST6GAL2, FTSJ1, TMEM179, KLHL10, SNRPD1, ASB16, ZNF841,
OSR1, CDO1, IRAK2, BRD9, CD300C, VSTM2L, CAPS2, NT5DC3, SULT2A1, RPLP0, ST6GALNAC3, RAPGEF3, NUAK2, SIPA1, KIF24, CELSR2, KIAA0232, MUC6, ADCY3, SGSM1, NKAPD1, CDC23, RBM45, CPNE1, SEPTIN3,
ATP12A, ANKH, ZNF625, GRB7, RAPGEF1, IGSF1, SIX4, CMPK2, FRMD6, ZNF468, REPS2, DGAT1, MSTO1, CD274, B3GNT2, SMTNL2, MAGI3, RAB6A, FXYD7, DDIT4, CXXC4, CMPK1, CHRNA7, STKLD1, LRRC8E,
SLC29A2, PRSS57, VIPR2, RPS11, GTF2IRD2, PDGFA, SFTA2, ABHD14A, VGLL3, CA2, CIAPIN1, RPL23, HTRA2, APOA5, P2RX6, CIB1, CLCN7, MORN2, ARV1, TNFSF13, ADRB3, ARFGAP2, CITED4, AXL, CCDC40,
ZNF586, GOPC, L3MBTL3, PCNA, LSM7, SSMEM1, IQGAP1, MICALL2, HK1, LRRC47, GNA11, TTC21B, AVPR1B, MARCHF2, TTYH1, HNRNPAB, ATP2A2, PLEKHD1, CRCP, VMAC, THNSL2, GEN1, CMBL, DPT, ST8SIA4,
NDUFA11, GABARAP, TSPAN11, ELP5, GPR50, MYRF, URI1, DNAJC21, ANKRD53, PHF13, COG4, GRIN2A, CTSH, USP46, ACY1, OTUD4, FBN3, NKIRAS2, PPFIA3, SOX7, TXNDC16, SLC18A2, HIRA, MYO3A, SCAF1,
MARCHF3, CRAT, DPEP1, CYP2J2, SMAD6, DYM, SLC25A5, LAIR1, KAZN, ARF1, IL33R, PPP1R16A, PCSK1, VEGFA, EXOC3L4, DENND1B, NEUROG3, LINGO1, ZKSCAN8P1, ANKRD37, HRC, GP9, RGS12, SMG1, UBE3C,
NMU, NPC2, SENP7, LRCH4, VEGFB, STAP2, WAS, METRNL, HOXA11, RRP1, SLC12A7, INTS4, GPBP1, UGGT2, GINS1, REST, DOT1L, EME1, SEC24D, OCLM, RASGEF1A, ADCY8, TNS2, CHRNA5, OTX2,
MAN1A2, SPATA2L, FLJ22184, ADAT3, EIF1, SLC35B3, CCNP, SUN1, PSMD13, EGR3, ARHGAP26, BAD, PNPLA3, CD79B, OTX1, GYS1, NKX6-2, GPR137, ZNF326, COL18A1, FBXL2, CDK2AP2, LIG3, TTPA, DPY19L3,
ELL, PPM1L, PTTG1, ACVR1C, ZFAND6, MRPL48, REV3L, SHANK1, HEATR6, MATK, ROMO1, TCF24, TPRG1L, VWC2, POLM, CLNS1A, CFAP210, MKNK1, MLH1, SOX8, ZNF124, ADGRE5, SH2B3, CTHRC1, RASSF7,
GPC4, PSG7, KCNQ2, RMI1, MATN2, AKAP5, ZNF708, KCNG3, HDAC10, C2CD4C, RAB22A, GTF2H3, ZMYM3, CLK2, CCDC30, BRI3BP, KHDRBS3, DMRTC1, L2HGDH, FOXL2NB, SGO2, CDKL3, PRR35, NUTF2, GABPA,
FAM24B, TRIM58, CAMK2N1, SLC2A5, CPOX, SLC66A1LP, STOX1, SEC14L1, WDR83OS, CYP1A1, PMFBP1, SRRT, YTHDF1, BANP, HCRT, SLC38A11, HAGHL, NAA30, GGA1, TNRC6C, ADIPOQ, MYL2, NCAPH2, TJAP1, BRSK2,
MAP3K12, BAIAP2, ZC3H12B, MRPL40, FHOD1, UBE2E3, PSG11, TBXAS1, FOXO3, SUMO2, CYP26A1, MGAT4A, EIF1AY, SUGT1, AXIN1, PNCK, HCCS, LAGE3, CCL5, H2AZ2, NXT1, INKA1, RHOBTB2, ZXDC, RPS6KA1,
CCHCR1, PLCG1, C1GALT1C1, PSME1, WDR46, ISYNA1, VCL, ATG5, MYH9, TPGS1, DCTPP1, CHST10, VPS4A, KASH5, STK25, TRAK2, BICDL2, NAA25, TMEM51, RNF138, MIEF2, HEXA, RPL27A, ULBP1, ATP9B,
CEP55, CEBPG, IRAK1BP1, APAF1, EPHX2, IRX6, PAWR, COASY, POLR1C, SUPT20H, PCNT, FGFR2, CENPL, ZNF57, FLYWCH2, ARAP2, POLR2B, ZFP91, PRAP1, KLF3, BLTP3B, ST3GAL4, MAP3K11, UBXN10, SCARB1,
HMG20B, CKAP4, SYNJ1, C16orf86, SMIM20, ST3GAL5, ITGB1, HAUS6, SCAMP4, COL13A1, CERK, ELAPOR2, ZNF540, LATS2, CHID1, TFAM, CACNA2D3, CDK16, LMF2, SLC12A8, GNAI2, SNAPIN, HLA-F, RGL1, MYO9A,
MIPOL1, BHLHE41, NAIF1, REX1BD, BEGAIN, INPP5E, GALR2, SLC39A4, UBE2I, TAOK1, JRK, ZBTB6, LYPLA2, KLHL7, DIDO1, GABRP, TMEM33, RHEBL1, SNAI3, APOC2, C11orf24, RPL8, TCF3, CARHSP1, PARP3,
ZKSCAN1, EGFR, PLTP, CHST6, OSBPL11, UBN1, TMEM176B, DCXR, TMEM201, EBPL, RBM15, SCN5A, RPL23A, TMEM50A, RNF170, SLC12A4, PSKH1, PTPA, CTDP1, TXNDC5, UBE2D2, TMEM233, HNRNPD, ASPN, CRKL,
SURF1, MR1, ABCC10, VPS37D, GRIN1, TMEM150A, SMAD9, PLA2G4A, ARHGEF7, LOC388588, TSPAN16, FNDC3B, PPARA, ZNF611, APPBP2, DCTN6, EIF2B3, NSUN7, ZC3H4, SLC23A2, TULP2, MET, CTNS, NABP1, PAOX,
SGTB, GCHFR, CKS1B, CCDC78, SAFB2, CLEC18A, RAD51, CACTIN, YIPF6, PRSS27, GPC1, SS18L2, GNG10, DHX34, PFDN6, GNL3L, EPHX3, P4HB, DLG5, GLT8D1, TUBA1C, UCP2, TMEM171, NDUFV2, SPTY2D1,
GRWD1, TMEM183BP, SIRAL2, YAP1, INTS7, MEIOC, SRSF1, USP6NL, SUSD1, ARFRP1, GALNT9, RPS7, RRM2, TXN, BRPF1, ALDH1L2, CYTH2, EVI5L, ERI2, RAB37, ETNPPL, SPOP, EZH2, MINK1, SLC2A10,
CSPG5, RADIL, KRT82, IMPA2, ZNF385A, ZNF800, MYO7A, COX5B, GPATCH8, CRABP2, PPP3CB, EEF1AKMT2, RCOR3, TOX3, DIO3, EAPP, PLCB4, PRDM12, NAB2, ZGLP1, LOC645277, TRPV1, SNX10, METRN, SUMF1,
TMEM132E-DT, CHKA, TMBIM4, DMRTC1B, RPL7L1, SEMA4F, FAM110C, TMEM40, ACY3, DTX4, CLPTM1L, FTL, GEMIN2, PCYT2, CYB5A, LRRC20, RIPK2, DONSON, FXR2, CT47A5, EVI2A, HSPBAP1, HTR7, IQCC, FBXO9,
C18ORF21, CUBN, RS1, RGS7, FGFR4, OTUD1, CPEB3, WDFY2, BLOC1S1, BRSK1, RAI2, FAM194C, USP8, RNF103, COLGALT1, CDK5RAP2, SEPHS1, TARDBP, CDC25A, TRIM61, TOMM40, ELP6, CCDC150, RAB25, SLC16A3,
MFSD11, RPL28, HIF3A, PDCD4, BAG2, GTF2F1, RIOX1, SLC35A4, SHCBP1L, TMEM8B, CNTN5, ABTB2, FCHSD2, DACT1, OGFOD1, ANO10, HBG2, MYO5C, ZBTB14, FCRLA, SMU1, PLA2G6, PRDM2, FAM9B, SUFU,
MMP25, HCN2, MYO1C, NEFM, CHEK2, CEMP1, DNAJC19, UHRF2, NDUFA7, KRTCAP3, CT47A7, LRIF1, NAA10, NFATC2, DXO, MAGOH, CHMP4B, TRAPPC9, S100A11, SNRPG, FNIP1, CTBP2, CXXC5, MAST4, ZFAND2A,
METTL21A, TTYH2, OPRL1, YPEL5, TRIM26, GOLGA3, FARP1, SEPTIN10, ZP1
